somite rostral/caudal axis specification
Xenopus tropicalis, Gene Ontology annotations

The establishment, maintenance and elaboration of the rostro-caudal axis of a somite, prior to the morphological formation of a somite boundary.

Identifier: GO:0032525
Synonyms: somite rostrocaudal axis specification
Parent terms: is a embryonic axis specification; is a anterior/posterior axis specification; part of somitogenesis
Aspect: biological process
Evidence codes: IBA biological aspect of ancestor

Genes annotated directly (3):
- mespa (mesoderm posterior homolog A): involved in, IBA
- mesp2 (mesoderm posterior bHLH transcription factor 2): involved in, IBA
- mespb (mesoderm posterior homolog B): involved in, IBA
